primary coenzyme Q10 deficiency 6
Mus musculus, Alliance of Genome Resources disease annotations

A primary coenzyme Q10 deficiency that has material basis in an autosomal recessive mutation of the COQ6 gene on chromosome 14q24.3.

Identifier: DOID:0070243
Synonyms: COQ10D6; COQ6-RELATED CONDITION; familial steroid-resistant nephrotic syndrome with sensorineural deafness
Parent terms: is a coenzyme Q10 deficiency disease
Evidence codes: IEA electronic annotation

Associated genes (1):
- Coq6 (coenzyme Q6 monooxygenase): implicated via orthology, IEA based on COQ6 (Hsa), COQ6 (Sce), Coq6 (Dme)
